Gene list: 15466190-TableS3
Species: Homo sapiens
Database: Harmonizome dataset GeneSigDB Published Gene Signatures
Study: PMID:15466190
Link: http://genesigdb.org/genesigdb/signaturedetail.jsp?signatureId=15466190-TableS3
Set type: PubMedID
Association: gene-PubMedID associations by PubMedID of publication reporting gene signature
Measurement: association by data aggregation

Genes (87):
EIF3D, CYP1B1, TRIB2, EFEMP1, ELK3, ADGRL4, ABTB3, DIRAS3, NSFL1C, LRR1, CALU, CFI, FAM167A, SYTL2, MTHFD1L, FRMD6, PON2, RAD23B, PSAT1, SERPINB2, FN1, F2RL2, HDHD5, ZRANB1, CALD1,
DUSP6, PRSS23, ISYNA1, HMGB1, NPM1, SPIN1, PALM2AKAP2, SHISA2, GSN, ETS1, KHDRBS1, C1QTNF3, MFGE8, PCDHGC5, S100A1, SLC38A1, PLTP, MMP1, BNIP3, NRK, VEGFA, COL5A2, LRRK1, TOX2, UBASH3B,
NUCKS1, HLA-B, GPX3, CCN2, MGME1, NOP58, ASNS, PDE10A, HOXB3, KRT19, GNA13, SSR3, SEL1L3, MMP14, ASAP1, AFAP1L1, DNER, SASH1, TMEM97, C2orf69, CD74, PRAME, RASA3, IL13RA1, TNFSF10,
PALLD, SLC7A5, COL1A1, TMEM200A, LIPG, TNFRSF11B, SCARB2, IER5, PRXL2A, PPP6R3, FOXD1, RFTN1
